Hilus Cell Of ovary - Ovary
Homo sapiens, Enrichr library HuBMAP ASCTplusB augmented 2022

Set type: marker genes of a cell type
Resource: https://hubmapconsortium.github.io/ccf-asct-reporter/

Genes (102):
SHPRH HELB PDE6A ZNF782 FBXW12 RP11-526A4.1 ADAM32 RP11-767N6.2 TMEM182 RP11-274B21.1 MDM4 AKAP9 RP5-1000K24.2 SPDYE9 BRD10 KMT2C TCAF2 GOLGB1 UBN2 RUFY2 USF3 WDPCP GADL1 CCDC122 RP11-386I23.1
PARD3B CFAP97D1 ZNF713 HTN1 SHC4 PPP5D1P LYST RP11-503N18.5 AP002962.1 CHD2 BLOC1S6 ARID1B SPDYE16 RC3H1 POU5F2 TMEM236 TLCD2 DDX50P1 RPAP2 SERPINA10 KYNU PGM5P2 FAM228B MIPOL1 ZNF562
CALB2 HTRA4 HTN3 TMEM212 ASH1L TNRC6B ASTN2 ZBTB37 KCNV1 ANKAR ATP9B TEX35 SLC1A6 SLC14A2 LPP ZNF573 CCDC125 KPNA5 MOGAT3 LHFPL5 RP11-169L17.3 FAM241A AGO3 NOPCHAP1 REL
MYLK3 LDHAL6CP GPR75 RP11-454F8.2 KIAA1328 PCDHA4 PLA2G2C MBD5 CFAP69 FRK GVQW1 SLFN12L INTU CPEB4 ANKRD44 OPRM1 TET2 KIAA0825 SULT1B1 EFCAB3 EEA1 RP11-646I6.3 MLANA PPP1R12B FSIP2
DACT3 TBC1D8B
